Ectoderm cell:Germ
Homo sapiens, Enrichr library CellMarker Augmented 2021

Set type: marker genes of a cell type
Resource: http://biocc.hrbmu.edu.cn/CellMarker/

Genes (98):
DLL1, TMEM132D, HRH2, LMTK1, PDZD4, SORCS3, EXTL3, MVB12B, C1QTNF4, GAS7, NTNG2, MAPK8IP3, ADGRB1, INPP4A, GALNT8, CDH23, TBKBP1, SEMA5B, DTX1, JPH4, GNG2, KDM4B, RTN1, SDK2, HDAC5,
ABR, TMEM132E, FXYD6, NLRP1, NOTCH1, SIN3B, TMEM132C, LRRC4B, MLC1, KIF21B, ABCA2, CMTM5, TNRC6C, CIC, TTYH2, OLIG2, GPR162, ADCYAP1R1, ITPKB, CACNA1E, RERE, CELF2, NLGN3, LRRC4, SYT11,
NCAM1, C10orf105, B3GAT1, MAP7D1, OLIG1, NHSL2, RASSF2, CRB2, EPHB1, ZNF853, KCNIP1, LRRN2, GABBR1, RTP5, VASH1, RNF175, KCNA2, TNK2, GNAO1, TTYH1, CADM3, BTBD17, EPB41L3, CRTC1, NISCH,
SEZ6L, PNMA3, PREX1, TMOD2, SOX8, SLIT1, FAM131B, TSPOAP1, ADAMTS10, HDAC4, CREBBP, DCHS1, PLXNA4, MYO9B, NRXN2, TSHZ3, PHF24, S100B, FYN, GFRA2, SH2D3C, GRIK5, DLG4
